# vesicle docking (GO:0048278)

Organism: Caenorhabditis elegans
Source: WormEnrichr library GO Biological Process AutoRIF Predicted zscore
Set type: genes predicted for the term from their co-expression with genes already linked to it

Genes (200):
unc-25, C03H5.6, nlp-13, cest-19, cdka-1, nanp-1, tbc-8, dop-1, madd-4, unc-103, gpa-7, frpr-9, ncx-4, cmk-1, jip-1, dmsr-5, nssp-70, snt-3, dgk-3, kcnl-1, glb-25, gpa-3, unc-41, drn-1, trp-2,
kin-1, inx-1, unc-77, trk-1, twk-2, gbb-1, egl-8, rimb-1, H10E21.5, unc-10, egl-47, tax-6, gbb-2, cah-6, glc-3, F19C6.3, flp-18, pde-4, gar-2, daf-37, avr-14, mfsd-6, rbf-1, lgc-56, dop-3,
zig-5, sipa-1, nca-2, T11F9.1, egl-2, amt-3, twk-39, egl-36, pghm-1, mgl-3, glr-5, ceh-24, jnk-1, cpna-5, unc-13, flp-1, lgc-58, ZK265.7, rpy-1, mpz-1, pde-3, F20A1.4, T28D6.5, nep-21, tom-1,
eat-4, lge-1, unc-80, daf-5, dmsr-8, srsy-2, dop-2, kcnl-2, F32B5.7, ckr-1, ZC581.9, F54G2.1, unc-18, dgk-1, ckr-2, glb-24, nrx-1, unc-104, pkc-1, frpr-18, unc-17, nhr-157, cab-1, clip-1, rgs-6,
VM106R.1, nlp-8, unc-2, F14B6.2, nrsn-1, K09E9.4, snt-4, pdfr-1, W05H12.1, tbc-16, gpcp-1, tpa-1, egl-3, sue-1, aexr-3, lgc-46, pde-1, pitp-1, Y54G2A.26, prhg-1, aex-6, gar-1, nep-26, unc-9, F10E7.9,
aex-3, syd-1, F21D12.3, cpx-2, lgc-39, ccb-1, shl-1, glr-3, seb-3, arrd-17, sul-2, npr-10, T12A7.2, pdf-1, unc-79, crf-1, cho-1, dgk-5, F25E5.16, gnrr-4, ubc-21, egl-21, dyn-1, T13A10.2, ZK721.3,
ssr-2, fbxa-152, npr-3, DH11.5, npr-7, pll-1, ptl-1, F28E10.1, trp-1, nep-11, ida-1, sta-1, frm-8, cal-4, H01G02.3, qui-1, rab-3, nssp-61, rga-6, unc-7, unc-1, egl-10, sbt-1, D1005.6, glb-23,
abts-3, ilcr-1, dmsr-1, aat-5, cpna-4, plc-1, marc-5, F54C9.7, mgl-2, nlp-14, fbxa-222, kvs-3, tyra-3, clh-2, cha-1, dop-5, ubc-17, nlp-18, grk-2, tag-180, npr-2, unc-58, acy-2, tba-5, R10F2.5
